GO term: nicotinate N-methyltransferase activity
Species: Arabidopsis thaliana
Database: Gene Ontology annotations
Description: Catalysis of the reaction: S-adenosyl-L-methionine(1+) + nicotinate = N-methylnicotinate + S-adenosyl-L-homocysteine.
Identifier: GO:0008938
Parent terms: is a N-methyltransferase activity; is a S-adenosylmethionine-dependent methyltransferase activity
Aspect: molecular function
Evidence codes: IDA direct assay; IEA electronic annotation

Genes annotated directly (1):
- AT3G53140 (O-methyltransferase family protein): enables, IDA PMID:28533213; IEA
